# zinc ion transport

Organism: Schizosaccharomyces pombe
Source: Gene Ontology annotations
Aspect: biological process
Evidence codes: IEA electronic annotation

The directed movement of zinc (Zn II) ions into, out of or within a cell, or between cells, by means of some agent such as a transporter or pore.

Genes annotated directly (1):
- cis4 (Golgi zinc importer, CDF family, Cis4): involved in, IEA

Further genes annotated to more specific terms (6):
- fet4 (iron/zinc ion transporter)
- zhf1 (ER zinc importer, CDF family, Zhf1)
- zip2 (zinc transporter)
- zip3 (ZIP zinc transporter 1)
- zrg17 (Zn(2+) transporter Zrg17)
- zrt1 (high-affinity Zn(2+) transporter Zrt1)

Identifier: GO:0006829
Synonyms: zinc II ion transport; zinc transport
Parent terms: is a transition metal ion transport
Child terms with annotated genes: zinc ion transmembrane transport (7)
